# diffuse large B-cell lymphoma

Organism: Xenopus laevis
Source: Alliance of Genome Resources disease annotations
Evidence codes: IEA electronic annotation

A large B-cell lymphoma that is consisting of medium-sized to large B cells with a diffuse growth pattern.

Associated genes (28):
- bcl2l2.L (BCL2-like 2 L homeolog): marker via orthology, IEA based on BCL2L2 (Hsa)
- bcl2l2.S (BCL2-like 2 S homeolog): marker via orthology, IEA based on BCL2L2 (Hsa)
- bcl6.L (BCL6, transcription repressor L homeolog): implicated via orthology, IEA based on BCL6 (Hsa) | marker via orthology, IEA based on BCL6 (Hsa)
- bcl6.S (BCL6, transcription repressor S homeolog): marker via orthology, IEA based on BCL6 (Hsa) | implicated via orthology, IEA based on BCL6 (Hsa)
- cd40.L (CD40 molecule, TNF receptor superfamily member 5 L homeolog): implicated via orthology, IEA based on CD40 (Hsa)
- cd40.S (CD40 molecule, TNF receptor superfamily member 5 S homeolog): implicated via orthology, IEA based on CD40 (Hsa)
- cd79b.L (CD79b molecule L homeolog): implicated via orthology, IEA based on CD79B (Hsa)
- dicer1.L (dicer 1, ribonuclease III L homeolog): marker via orthology, IEA based on DICER1 (Hsa)
- dicer1.S (dicer 1, ribonuclease III S homeolog): marker via orthology, IEA based on DICER1 (Hsa)
- ezh2.L (enhancer of zeste 2 polycomb repressive complex 2 subunit L homeolog): marker via orthology, IEA based on EZH2 (Hsa)
- ezh2.S (enhancer of zeste 2 polycomb repressive complex 2 subunit S homeolog): marker via orthology, IEA based on EZH2 (Hsa)
- gstm1.S (glutathione S-transferase mu 1 S homeolog): implicated via orthology, IEA based on GSTM1 (Hsa)
- gstp1.L (glutathione S-transferase pi 1 L homeolog): implicated via orthology, IEA based on GSTP1 (Hsa)
- gstt1.L (glutathione S-transferase theta 1 L homeolog): implicated via orthology, IEA based on GSTT1 (Hsa)
- il21r.L (interleukin 21 receptor L homeolog): implicated via orthology, IEA based on IL21R (Hsa)
- il21r.S (interleukin 21 receptor S homeolog): implicated via orthology, IEA based on IL21R (Hsa)
- irf4.L (interferon regulatory factor 4 L homeolog): marker via orthology, IEA based on IRF4 (Hsa)
- irf4.S (interferon regulatory factor 4 S homeolog): marker via orthology, IEA based on IRF4 (Hsa)
- mki67.L (marker of proliferation Ki-67 L homeolog): marker via orthology, IEA based on MKI67 (Hsa)
- mki67.S (marker of proliferation Ki-67 S homeolog): marker via orthology, IEA based on MKI67 (Hsa)
- mthfr.L (methylenetetrahydrofolate reductase (NAD(P)H) L homeolog): implicated via orthology, IEA based on MTHFR (Hsa)
- mthfr.S (methylenetetrahydrofolate reductase (NAD(P)H) S homeolog): implicated via orthology, IEA based on MTHFR (Hsa)
- myd88.L (myeloid differentiation primary response 88 L homeolog): implicated via orthology, IEA based on MYD88 (Hsa)
- myd88.S (myeloid differentiation primary response 88 S homeolog): implicated via orthology, IEA based on MYD88 (Hsa)
- nfkbia.L (NFKB inhibitor alpha L homeolog): implicated via orthology, IEA based on NFKBIA (Hsa)
- nfkbia.S (NFKB inhibitor alpha S homeolog): implicated via orthology, IEA based on NFKBIA (Hsa)
- prdm1.L (PR domain 1 L homeolog): marker via orthology, IEA based on PRDM1 (Hsa)
- prdm1.S (PR domain 1 S homeolog): marker via orthology, IEA based on PRDM1 (Hsa)

Identifier: DOID:0050745
Synonyms: diffuse histiocytic lymphoma; diffuse histiocytic lymphomas; diffuse large cell lymphoma; diffuse large-cell lymphomas; diffuse large lymphoid lymphoma; DLBCL
Parent terms: is a large B-cell lymphoma
